Organism: Rattus norvegicus
Source: Alliance of Genome Resources disease annotations
Evidence codes: IEA electronic annotation

Associated genes (2):
- Gli1 (GLI family zinc finger 1): marker via orthology, IEA based on GLI1 (Hsa)
- Smo (smoothened, frizzled class receptor): marker via orthology, IEA based on SMO (Hsa)

Disease: gastric tubular adenocarcinoma
Identifier: DOID:6595
Synonyms: tubular adenocarcinoma of stomach
Parent terms: is a gastric adenocarcinoma; is a tubular adenocarcinoma
